Organism: Homo sapiens
Source: GenCC gene-disease validity submissions

Genes (2):
- CSF3 (colony stimulating factor 3): moderate (autosomal recessive, LiferaOmics) PMID:37612131
- CSF3R (colony stimulating factor 3 receptor): strong (autosomal recessive, Ambry Genetics); strong (autosomal recessive, Labcorp Genetics (formerly Invitae)) PMID:19775295 PMID:24753537; supportive (autosomal recessive, Orphanet) PMID:24753537

Disease: autosomal recessive severe congenital neutropenia due to CSF3R deficiency
Identifier: MONDO:0014865
